Set: ATP metabolic process (GO:0046034)
Species: Caenorhabditis elegans
Database: WormEnrichr library GO Biological Process AutoRIF Predicted zscore
Set type: genes predicted for the term from their co-expression with genes already linked to it

Genes (199):
cls-3, ten-1, picd-1, Y71G12B.13, Y60A3A.11, mml-1, arrd-28, baz-2, scc-2, lem-2, unc-73, unc-33, lrp-2, emb-5, wdfy-3, atm-1, soap-1, chd-3, mig-38, rbc-2, gex-2, ptp-3, nhr-88, snrp-200, dhhc-8,
sdc-3, nurf-1, cmtr-1, trr-1, phkb-1, let-765, F39C12.1, nhl-2, daf-4, Y32H12A.8, gap-3, rpm-1, mnk-1, gck-4, prp-8, mtm-5, cnt-2, F46H5.4, pek-1, efk-1, npp-6, ubr-5, Y41D4A.7, npp-3, jmjd-2,
xpd-1, npp-21, B0344.1, dpy-21, vps-11, pole-1, tbc-14, spin-4, top-2, dhc-1, Y75B8A.19, daf-8, F25B4.3, atg-2, arid-1, bltp-2, F55F10.1, mtm-3, pezo-1, sftb-1, Y79H2A.3, lst-6, lpd-3, egl-4, epg-5,
pcf-11, let-363, ints-1, tftc-1, snf-6, vps-50, pis-1, pad-1, lin-59, M03C11.3, F10G7.10, denn-4, ssl-1, smg-1, pkn-1, cpt-1, cdh-4, depd-5, tank-1, attf-3, let-711, magu-1, mca-3, mask-1, cfp-1,
vab-10, egl-10, gei-8, B0511.12, hecd-1, piki-1, chd-7, sax-7, ZK688.5, spc-1, mrck-1, phkg-1, cand-1, lin-13, aakg-1, daf-1, nxf-1, T04C9.1, spt-5, dock-11, dnc-1, olrn-1, sax-2, ints-3, mdt-17,
let-526, xpo-1, scpr-1, ubr-1, vab-1, Y39G10AR.11, par-4, daf-5, toe-4, rpi-2, mcd-1, sma-9, hgap-2, cbp-1, pqn-87, H05C05.1, sea-2, tos-1, sma-1, mep-1, rbc-1, K10C3.4, rig-4, egl-27, Y57G11C.18,
dip-2, Y111B2A.12, C33E10.4, dgk-4, ogt-1, ppm-1.D, nte-1, eel-1, Y71G10AR.4, wnk-1, cdh-1, sel-2, set-16, trpp-9, ubr-4, ani-1, unc-26, acr-5, Y92H12A.5, Y50D7A.8, magi-1, fnip-2, gcn-2, apc-17, npr-14,
unc-34, sfa-1, ama-1, pqn-65, T24B8.7, hrpu-1, hpo-39, tub-2, dpy-28, hpo-11, lrk-1, vps-13D, smk-1, smc-3, lin-38, unc-40, W07E11.1, sur-2, F54B3.1, xrn-1, plx-1, daf-2, ntl-4, ttc-7
